# GO0014704 intercalated disc

Organism: Homo sapiens
Source: miEAA, miRWalk GO mature

microRNAs (45):
- hsa-let-7b-5p
- hsa-let-7e-5p
- hsa-miR-1-3p
- hsa-miR-103a-3p
- hsa-miR-122-5p
- hsa-miR-124-3p
- hsa-miR-138-5p
- hsa-miR-145-5p
- hsa-miR-149-5p
- hsa-miR-155-5p
- hsa-miR-16-5p
- hsa-miR-183-5p
- hsa-miR-186-5p
- hsa-miR-192-5p
- hsa-miR-194-5p
- hsa-miR-204-5p
- hsa-miR-206
- hsa-miR-215-5p
- hsa-miR-222-3p
- hsa-miR-23a-3p
- hsa-miR-23b-3p
- hsa-miR-25-3p
- hsa-miR-26b-5p
- hsa-miR-27b-5p
- hsa-miR-296-3p
- hsa-miR-30a-5p
- hsa-miR-30c-5p
- hsa-miR-32-5p
- hsa-miR-320a-3p
- hsa-miR-324-5p
- hsa-miR-330-5p
- hsa-miR-335-5p
- hsa-miR-33a-5p
- hsa-miR-342-3p
- hsa-miR-34a-5p
- hsa-miR-375-3p
- hsa-miR-377-3p
- hsa-miR-423-5p
- hsa-miR-615-3p
- hsa-miR-7-5p
- hsa-miR-744-5p
- hsa-miR-769-5p
- hsa-miR-877-3p
- hsa-miR-9-3p
- hsa-miR-9-5p
